Organism: Danio rerio
Source: Gene Ontology annotations
Aspect: biological process
Evidence codes: IEA electronic annotation

Genes annotated directly (1):
- tyrobp (transmembrane immune signaling adaptor TYROBP): involved in, IEA

GO term: positive regulation of macrophage fusion
Any process that activates or increases the frequency, rate or extent of macrophage fusion.
Identifier: GO:0034241
Parent terms: is a regulation of macrophage fusion; is a positive regulation of syncytium formation by plasma membrane fusion
Regulates: positively regulates macrophage fusion
